Relations of Homo sapiens TPD52L2 in MSigDB transcription factor motif sets, through Pathway Commons

TPD52L2 has its expression controlled by SP1.